Set: YHB1
Organism: Saccharomyces cerevisiae
Source: YeastEnrichr library PPI Hubs BioGRID 2018
Set type: interaction partners of the named gene

Genes (63):
UBC, HSP104, SSC1, DHH1, TRS85, SGF29, NAB2, CNS1, PSA1, RVB2, RPC82, GCN5, BFR1, PAT1, RPN10, GCN20, HSP82, RAD51, LTE1, IKS1, TEM1, MIC60, CSE4, ULP1, ARO1,
CCT6, RVB1, SPB4, CLA4, MIC10, SKP1, TPK1, BNI1, SSE1, RPA135, SSB2, PHO85, PAA1, GCN1, CHC1, INP52, RPS0A, REA1, SSA2, SPO12, TIF4631, RPN11, APE2, YFH1, EFT1,
SSA1, YHB1, SBP1, MUS81, ACO1, VAM6, RPT5, PUF3, TUB1, SMC3, PUF2, GFA1, MMS22
